Organism: Danio rerio
Source: Gene Ontology annotations
Aspect: molecular function
Evidence codes: IDA direct assay; IGI genetic interaction

Genes annotated directly (4):
- igf1rb (insulin like growth factor 1b receptor): enables, IGI with ZFIN:ZDB-MRPHLNO-061130-3, ZFIN:ZDB-MRPHLNO-061130-4, ZFIN:ZDB-MRPHLNO-061130-5, ZFIN:ZDB-MRPHLNO-061130-6 PMID:17332774
- cbln5: enables, IDA PMID:18514183
- c1ql4l (complement component 1, q subcomponent-like 4 like): enables, IDA PMID:18514183
- igf1ra (insulin like growth factor 1a receptor): enables, IGI with ZFIN:ZDB-MRPHLNO-061130-3, ZFIN:ZDB-MRPHLNO-061130-4, ZFIN:ZDB-MRPHLNO-061130-5, ZFIN:ZDB-MRPHLNO-061130-6 PMID:17332774

GO term: cysteine-type endopeptidase inhibitor activity involved in apoptotic process
Binds to and stops, prevents or reduces the activity of a cysteine-type endopeptidase involved in the apoptotic process.
Identifier: GO:0043027
Parent terms: is a cysteine-type endopeptidase regulator activity involved in apoptotic process
